# malignant conjunctiva melanoma

Organism: Homo sapiens
Source: Harmonizome dataset DISEASES Text-mining Gene-Disease Association Evidence Scores
Set type: disease
Association: gene-disease associations from automated text-mining of biomedical literature
Measurement: association by text-mining

Genes (40):
MLANA, BAP1, GNAQ, CSPG4, S100A1, MAGEA4, MAGEC1, PRAME, IFNA2, MAGEA1, S100A6, PDPN, PIGG, ECHS1, MAGEA3, LYVE1, CD1C, GNA11, MMP3, FSCN1, TNS1, CADM1, FGF2, HRAS, S100B,
PIDD1, MIB1, CD68, PCNA, IFNA1, SMUG1, NRAS, PDGFRA, KRAS, CDKN2A, TERT, OPRL1, ZNF135, CTSD, HSP90AA1
